# NONHSAG005163

Organism: Homo sapiens
Source: miEAA, NPInter precursor

microRNAs (2):
hsa-mir-148b, hsa-mir-148a
